Organism: Danio rerio
Source: Gene Ontology annotations
Aspect: cellular component
Evidence codes: EXP inferred from experiment; IEA electronic annotation; IPI physical interaction

Genes annotated directly (7):
- caspb (caspase b): part of, IPI with pycard, nlrp1 PMID:30150286; IEA
- gbp4 (guanylate binding protein 4): part of, EXP PMID:27363812; IEA
- pycard (PYD and CARD domain containing): part of, EXP PMID:29791979; IPI with caspa, nlrp1 PMID:30150286; IPI with caspb, nlrp1 PMID:30150286; IEA
- dhx33 (DEAH-box helicase 33): part of, IEA
- nlrp1 (NLR family pyrin domain containing 1): part of, IPI with pycard, caspa PMID:30150286; IPI with pycard, caspb PMID:30150286; IEA
- caspa (caspase a): part of, IPI with pycard, nlrp1 PMID:30150286; IEA
- nlrp3l (NACHT, LRR and PYD domains-containing protein 3-like): part of, IEA

Further genes annotated to more specific terms (2):
- nlrp3 (NLR family pyrin domain containing 3)
- si:dkey-10c21.1 (si:dkey-10c21.1)

GO term: canonical inflammasome complex
A cytosolic protein complex that is capable of activating caspase-1.
Identifier: GO:0061702
Parent terms: is a protein-containing complex; part of cytosol
Child terms with annotated genes: NLRP1 inflammasome complex (4); NLRP3 inflammasome complex (3); NLRP6 inflammasome complex (1)
